Gene list: 12130493-Table7
Species: Homo sapiens
Database: Harmonizome dataset GeneSigDB Published Gene Signatures
Study: PMID:12130493
Link: http://genesigdb.org/genesigdb/signaturedetail.jsp?signatureId=12130493-Table7
Set type: PubMedID
Association: gene-PubMedID associations by PubMedID of publication reporting gene signature
Measurement: association by data aggregation

Genes (31):
PTPN11 MYO1C PRG2 KLF9 EMP3 CDKN1A MDM2 CALR TIAL1 CCT5 RB1 PPM1G FGFR4 VASP EEF1A1 RGL2 ADA UBB NUCLEOLIN IMPDH2 GZMB DAD1 ITGB7 C1QA GNAS
MTF2 ELAVL3 BNIP3L RAN JCHAIN PPIA
